# Reactions specific to the complex N-glycan synthesis pathway

Organism: Rattus norvegicus
Source: Reactome, Enrichment Map gene sets
Note: members projected from human orthologs

Genes (6):
- Mgat2 (alpha-1,6-mannosyl-glycoprotein 2-beta-N-acetylglucosaminyltransferase)
- Man2a1 (mannosidase, alpha, class 2A, member 1)
- Man2a2 (mannosidase, alpha, class 2A, member 2)
- Fuca1 (alpha-L-fucosidase 1)
- Chst10 (carbohydrate sulfotransferase 10)
- Fut8 (fucosyltransferase 8)

Identifier: R-RNO-975578.1
